increased cellular 5-demethoxyubiquinone-10 level
Schizosaccharomyces pombe, PomBase single-locus phenotype annotations

A cell phenotype observed in the vegetative growth phase of the life cycle in which the amount of 5-demethoxyubiquinone-10 ()2-decaprenyl-3-methyl-6-methoxy-1,4-benzoquinone, an intermediate in ubiquinone biosynthesis) measured in a cell is higher than normal.

Identifier: FYPO:0003691
Synonyms: increased cellular 2-decaprenyl-3-methyl-6-methoxy-1,4-benzoquinone level; increased cellular 5-demethoxyubiquinone-10 level during vegetative growth
Parent terms: is a increased level of substance in cell during vegetative growth

Genes whose perturbation gives this phenotype (1):
- coq7 (ubiquinone biosynthesis protein Coq7): coq7delta (deletion, Substance quantification) PMID:18808426; coq7delta (deletion, Substance quantification) PMID:24911838
